Organism: Candida albicans SC5314
Source: Gene Ontology annotations
Aspect: molecular function
Evidence codes: IBA biological aspect of ancestor

Genes annotated directly (1):
- CRC1 (carnitine:acyl carnitine antiporter): enables, IBA

GO term: O-acyl-L-carnitine transmembrane transporter activity
Enables the transfer of O-acyl-L-carnitine from one side of a membrane to the other. O-acyl-L-carnitine is the condensation product of a carboxylic acid and carnitine and is the transport form for a fatty acid crossing the mitochondrial membrane.
Identifier: GO:0015227
Parent terms: is a quaternary ammonium group transmembrane transporter activity
